NCCLMS1C1
Homo sapiens, Harmonizome dataset DepMap CRISPR Gene Dependency

Leiomyosarcoma cell line (Cancer Dependency Map)

Link: https://depmap.org/portal/cell_line/ACH-002785
Set type: cell line
Association: gene-cell line associations by sensitivity of cell line to gene knockdown
Measurement: relative cell proliferation

Genes (313):
SLC7A6, CGA, ABLIM2, C1orf210, OR4D6, IMPG1, TMEM182, NPHP1, DUS3L, GALNT6, SMARCAL1, C6orf163, KLK14, ZNF410, AGO4, CDK2AP1, TAL2, HMSD, POPDC3, ZNF514, ZKSCAN2, PDE1B, MED12L, OR1M1, ZBTB7C,
IL1R2, SLC9A4, STAT1, NINJ2, IRGM, HEBP1, KPNA4, TIFAB, GNGT2, AKNA, SERPINB8, LGSN, ZNF16, PIMREG, SMIM8, ZNF705B, ANKAR, PSD2, MRAP2, OOEP, GJB7, SAMHD1, TMPRSS11B, HTR1E, ARVCF,
APEX2, KRT18, ALKBH3, IL18RAP, ZNF749, NANOS3, KLHL32, FMNL3, CATSPERH, TEX35, PRG3, TLR5, PKP1, GAST, ATG5, LYZL6, RIPPLY2, GRIK2, IL2, E2F7, GPR45, SIVA1, LRRC26, ANKS6, KHDC1,
PCSK1N, MCHR2, PLIN1, ITFG2, IL36A, CCR3, KIFC1, CHRNB1, MTPN, CLN6, SIM1, CACNG5, TSPAN9, VASN, RAMP3, ZNF239, FBXL22, SMCO4, IL36B, TNFSF12, PRKAR1A, SPESP1, HAS1, TBKBP1, NIPSNAP3A,
LMAN1L, TAT, SLC25A45, MNS1, DAPL1, TIGD3, SPATS2, OR5B2, SLC22A9, ENDOU, GPR37L1, C1QTNF3, CNGA3, BIN2, TRMT44, AQP5, TSTD2, ERCC6, CHST10, FZR1, SNX4, LYPLA2, LARP4, TMCO6, NME9,
SLC25A19, GABARAP, GUCA2A, OSTM1, MBL2, PDE11A, SRL, FAM171A2, VAMP1, EPN3, EMP2, DNASE1L3, ATAD5, AMHR2, DSTN, SULT1C3, FAAH, TRPT1, ABI3, MAGEA4, TBX21, TMEM171, C1QC, SPATA46, PFKM,
TMPRSS12, GPD1, ACOXL, SOX15, ZNF445, SGCG, EIF5A2, AQP2, CDHR1, POTEF, OR5A1, RIF1, IL3, GJB4, CARTPT, IL36RN, OSBPL7, IL38, ZNF559, ADH7, LARP7, SLC17A5, EPHA3, COL8A2, ZNF490,
SERPINB2, SMAP1, SULT1C4, CDC42BPG, SLC5A7, ATP6V1E2, DRC2, IL1RN, ZNF627, NOS1AP, DDX17, CPZ, SHLD1, RAPGEF3, CYP27C1, RNF14, TMEM128, USP1, ZAP70, RIPOR3, PRPF40B, FCAMR, PLAC8L1, GPR137, SRSF12,
MALL, IL1B, TMEM95, GJA10, METTL22, CCL24, CPLX4, SLC6A9, ZNF157, AIDA, CYSTM1, HIGD1A, SLC22A11, NMS, DZANK1, ARHGAP15, SFT2D3, ASIC1, PDK2, TAS1R2, C16orf90, ACOX3, LCN2, EME1, ZNF2,
GPX5, CCHCR1, CLDN4, ZNF551, SPEM1, GAL3ST1, PTPN3, EXTL1, OR7A5, ZNF611, SFTA2, SLC30A2, OR5AN1, SAFB2, GMEB1, GPS2, SP7, SMAD2, POR, NEURL4, TBX19, TNR, ANXA5, SLC22A6, IQCF6,
TNP2, ZNF573, TMEM174, FAM170A, CFAP144, OLFM4, PSMC3IP, CFAP206, LSM1, TTC5, TCF7, LRRC59, OR4K5, SEPTIN10, TMED1, SLC25A46, AOC2, C11orf16, SAMD9, KLF1, ENPP7, ARMH1, CXCL5, ALOX12, SERPINB5,
CTIF, HEXIM2, MB, TNNT2, GPSM2, KRABD5, IQGAP2, PRSS35, DEPDC1, CD300LG, BCL6B, PRR16, ITGA2B, RASAL2, ADGRB3, SLX4, CHST13, C19orf18, CMSS1, PRR22, NMNAT1, C14orf180, CARHSP1, SLC20A1, CYP7A1,
MYCBPAP, FGFR1, DAB2IP, HSD11B1L, ANP32D, OR10AD1, ZNF565, CD38, ALOX15, CLEC3B, SCAMP5, KHDC3L, CRY2
